Curated Gene Ontology annotations of one organism
Evidence codes: EXP inferred from experiment; IDA direct assay; ISS sequence or structural similarity

L-alanine conjugated cholate hydrolase activity (molecular function, GO:7770005)
- bsh (Bile salt hydrolase/transferase): enables, ISS

L-histidine conjugated cholate hydrolase activity (molecular function, GO:7770008)
- bsh: enables, ISS

L-serine conjugated cholate hydrolase activity (molecular function, GO:7770004)
- bsh: enables, ISS

L-tryptophan conjugated cholate hydrolase activity (molecular function, GO:7770009)
- bsh: enables, IDA PMID:40446798

amino acid conjugated cholate hydrolase activity (molecular function, GO:7770003)
- bsh: enables, EXP PMID:40446798

chenodeoxycholoyltaurine hydrolase activity (molecular function, GO:0047742)
- bsh: enables, ISS

choloylglycine hydrolase activity (molecular function, GO:0045302)
- bsh: enables, ISS; enables, IDA PMID:25470405

lipid metabolic process (biological process, GO:0006629)
- bsh: involved in, IDA PMID:40446798

modulation of nutrient release by symbiont (biological process, GO:0052460)
- bsh: involved in, IDA PMID:40446798

Organism: Bifidobacterium animalis subsp. lactis AD011
